Set: mmu-miR-154
Species: Mus musculus
Database: Enrichr library TargetScan microRNA 2017
Set type: predicted targets of a microRNA
Resource: http://www.targetscan.org/

Genes (1297):
Eif4a1, Gab2, Ypel2, B3glct, Ube2d3, Slc46a2, Prpf4b, Por, Erg, Nudcd3, Rnf19a, Lancl1, Ntrk2, Adamtsl3, Brwd1, Synpo2, Pak2, Haus6, Maf, Scaf11, Ccdc112, Arih2os, Ust, Serpinb2, Kat7,
Ms4a14, Kmt5b, Glis3, Napepld, Fam174b, C15ORF41, Itga11, Abcd3, Chm, C15ORF56, Atp1b4, Wnt5a, Pds5b, Rasa1, Cds2, Slc17a6, Gpsm2, Samd12, C1ORF43, Rbm24, Cep57l1, Eif4g3, Dcun1d5, Rsbn1, Npepps,
Adtrp, Atg14, Sema5a, Tox, Slc8a1, Sdc3, Septin8, Pold4, Kcnj10, Ngfr, Fntb, CXORF40A, ZNF292, Skil, Vma22, Ash1l, Myom3, Pgm2l1, Slc35f1, Trim62, Syp, Kif1a, Hdlbp, Slco3a1, Camk2g,
Ppargc1b, C1qtnf6, Tob2, Rnf39, Dlgap1, Usp4, Fbxo41, Chst9, Rtl9, Cdc42ep1, Vps35, SERPINA3, Pgr, Cbx3, Fcmr, Clic5, Stx3, Mtss1, Slc4a10, Exoc5, Msl1, 4933427D14Rik, Gstm4, Slc39a11, Six6,
Dock1, Ankrd52, Hcn1, Ncaph2, Dnm1l, Pnpla8, Il7, Kif5c, Ankrd23, Wtap, Ppp2r2a, Pdp1, Pxn, Spcs3, Csnk2a1, Il5ra, Pom121, Hp1bp3, Cdk6, Agps, Tm2d2, Rnf121, Igfbp6, Hspb7, Fryl,
Unc80, Sox12, Polr1b, Frmd4b, Tmem47, Cttnbp2, Cacng7, Slc38a2, Hivep2, Zranb1, C6ORF120, Adcy1, Kcnk5, Atp6v1g2, CHURC1-FNTB, Lypd6, Adipor1, Casp14, Tnni1, Ghr, Sptbn1, Irf2bp1, Mmaa, Prelp, C14ORF119,
Mtus2, Pcyox1l, Sgsm2, Capza2, Klhl42, Acvr1b, Stoml1, Jazf1, Etv5, Bet1l, Ggh, Chmp2b, Txlng, Bclaf3, Ctbp2, Lgi2, Phospho1, Hnmt, Btbd7, Ubxn4, Jade2, Pappa, Sbds, Map10, Skap2,
Stam, Usp8, Ube2d4, Bcl11a, Acvr2b, Peli2, Arpp19, KIAA0040, Tacr1, Tet3, Tiam1, Fam76b, Muc20, Masp1, Hmgb1, Elk4, Aqp7, Wasf2, Aph1b, Shroom4, Osbpl9, Phc3, ZNF781, Rybp, Has3,
C11ORF52, Cdk13, Tdp2, Engase, Mlec, Nfia, C9ORF66, Tfe3, Gpr12, Foxp2, Rbfox1, Gipc1, Psme3ip1, Fxr1, Golm1, Crip3, Foxn3, Tpk1, Fkrp, Cdc27, Tmed4, Gja5, Lrrc15, Qki, Sh3kbp1,
Hdac4, Ppp1cc, Bach1, Zmat1, Sprr3, Syf2, Chrdl1, Xpnpep3, Arsb, Septin4, Creb1, Tpm1, Scin, Gdf6, Wasl, Nefh, Prkaa2, Adgrl4, NAT16, Cd84, Rimkla, Foxo3, Clmn, Fshb, Fli1,
Sgms1, Map4k4, Nipa1, Trmt9b, Siae, Gramd2a, Rab5b, Syt10, Sh3pxd2a, Zfp365, Grin2b, Pde11a, Mtmr9, Cpsf2, Lemd3, Zmat3, Ppm1n, Phldb2, Manea, Pip4k2b, Vkorc1, Phyhip, Dok6, Ttc14, Ppp1r12b,
Mapk1, Fam110b, Tmcc1, Snx10, Scara5, Map7d2, Rcan2, Agpat3, Rsu1, Cmtm4, Id2, Sv2b, Disc1, Plcb4, Kdm1a, Chst13, Sema3a, Rcan1, Gk, Gigyf1, Psmf1, Bag4, Tbc1d12, Sel1l2, Naa50,
Zdbf2, Ermn, Grb10, Rnf11, Picalm, Tmprss15, Srrm4, Desi2, Mindy2, Zfpm2, Mims1, Cd209b, Fbxo28, Cdk5r1, B3galt5, Kdm2a, Klhl31, Sdc1, Slc44a1, Afg1l, Ptar1, Slc17a7, Ift70b, Rims3, Aplf,
Dync2li1, Igf2bp3, Atg7, Stat6, Tenm2, Grid1, Pias3, Bag5, Ifi30, Fut9, Traf3, Frrs1, Cd209a, Lmo4, Nlgn2, Zfp382, Il20, Slitrk4, Kcnt2, Ppp1r9b, Csdc2, Zfp12, Hnrnpr, Chmp5, ZNF3,
Rbpms, Itpripl2, Pex13, Wipf1, Rbm11, Slc1a2, Asap2, D5Ertd579e, Nptn, Sltm, Txk, Hnf4a, Il22ra2, KIAA0825, Dnaja4, MTRNR2L1, Adcyap1r1, Phc1, Ap3m1, Marchf5, Rhbdf1, Pcdh10, Pcdh17, Map4, Arpc2,
Carf, Ubiad1, Dpysl5, Atp11b, Znfx1, Mettl8, Tmem154, Slc26a1, Scml4, Sos2, Ipp, Zfp652, Gnao1, Ldlr, Tmem184a, B3gnt2, Efcab14, Mapda, Pm20d1, Ythdc2, Slc2a9, Snw1, Sorl1, Slc12a1, Dennd1b,
Dpy19l4, Sntb2, Pacc1, Khnyn, Ctdspl2, Syt6, Olfm1, Tlr2, Col5a2, Scnn1g, Tex15, Xkrx, Slc7a6, Wdr36, Foxred1, Naa25, Ube2d2a, Zfp287, Dicer1, Serpinb13, Ubn1, Stk24, Creb5, Dyrk1a, Zfp641,
PRR23C, Cox10, Rimklb, Tnrc6b, DAZ2, Afap1l1, Prkcb, Pdk1, Setd7, Scoc, Fmn1, Kcnq3, Kcnma1, Ribc1, Srpk1, Ints7, Pax3, ZNF483, Bspry, Slc2a2, Cfap45, Fxr2, ISY1-RAB43, Tango6, Nkiras1,
Htt, Psme4, Snx1, Cul2, Rfx2, Tspyl5, Spag9, Shc3, Nr3c1, Ube3c, Nfat5, Abitram, Msl2, Tmem25, NOTCH2NL, Derl2, Kcmf1, Mex3c, Tmem242, Cdh9, Sall1, Supt7l, Vps4b, Dennd4c, Klf12,
Saxo2, Grik2, Phf20, Cdip1, Rnf103, Paqr8, Tmem38b, Zdhhc21, Gopc, Capn10, ZNF35, Apln, Cluh, Slc7a14, Pttg1ip, Cbx2, Phf21b, CHST6, TMED7-TICAM2, Thpo, Pigx, Fbxl16, Camkk2, Wac, Cldn16,
Ckap4, Zeb2, Cdc42ep3, Tent5c, Frem1, Fcsk, C1ORF21, Tbx22, Mapk10, Cert1, Kdm4d, Trim33, Zc3h11a, Zzz3, Brwd3, Atp6v1g1, Ndufs2, Secisbp2l, Clvs1, Rapgef4, Map2k7, Tcf12, Cadm2, Thap2, Cd74,
Rsf1, Lin54, Slc9a2, Ubr1, Wdr26, Dcaf10, Dazl, Otulin, Hoxa7, Abca1, ZNF16, Cic, Adamts4, Nedd4l, Mtmr4, Csmd1, Sptlc2, Tarbp1, Nsd2, Usp31, Phyh, Rufy4, Dph6, Lrrc10, Hps3,
Rxra, Pafah1b1, Ca13, C8ORF44-SGK3, Cx3cl1, Arl1, Rbm41, Mmut, Evi5, Tfap2b, Nalf1, Mtus1, Lrp11, Plagl2, Grik3, Mtmr3, Angpt1, Smad2, Klhl20, Dctn5, Mbnl1, Fktn, Nexmif, Pdgfra, Tars3,
Rcn2, Lmod2, Reps2, Lzts1, Nudt12, Ltbp1, Pdgfc, Casz1, Plp2, Alx3, Usp48, Kdr, Fpr1, TPD52L3, Taf5l, Pcna, Hoxa11, Pdk3, Chd6, Rcor3, Npepl1, Pkia, Kcnk10, Stimate, Oas1b,
Galnt13, Kcna6, Bbip1, Chrm2, Morc3, Ube2h, Atp2c1, Slc2a12, Clec4g, Dtymk, Lamc1, Dpp8, Tgfbr1, Gpc6, Rbm33, Sned1, Rnf6, TMSB15B, Stam2, Tlr7, Prrx1, Heca, Hdc, Casp2, Trim9, Med13l,
Slc13a3, Faxc, Tab3, Rpl6, LY75-CD302, Git2, Slc16a12, Klhl15, Pdlim4, Adam10, Eda, Ralgapa2, Ccdc50, Nceh1, Ppp1r12c, Chrne, Grem1, Slc39a1, Ipcef1, Ppm1b, Gins4, Ppil6, Tfrc, Lysmd3, Spata18,
Fam167a, Alx4, Gtf3c4, Hnrnph1, Srsf7, Castor2, Tor1aip2, Opa1, Rc3h1, Paip2, Camk4, Crls1, Polr3g, Sp3, Kbtbd8, TTC30A, Agl, Hyls1, Vash1, Cd302, Gabrp, Il6st, Grb2, Usf3, Mettl23,
Mdga1, Helz2, Lnpk, Tnfsf15, Mmp15, Tlcd4, Nup50, Atp7b, Ubtd2, Plxnc1, Mlf2, Uhmk1, Zfyve19, Zbtb21, Dclk1, Plcb1, Scrn1, Sos1, F13a1, Tceanc, Tmem268, Il6, Slc25a17, Ccdc170, C15ORF32,
Tshz2, Podxl, Tmem200b, Rab43, Bdnf, Xpo4, Cdk12, Pde7a, Dnm3, Acsl5, Cops2, Gnrhr, Nfib, Sp1, Ddhd2, Nudt16, Ciao1, Aldh1a2, Pik3cg, Emb, Gnb1, Mdfic, Borcs6, Kndc1, Wwox,
Eif1ad, Ccdc68, Usp37, Scn1a, Negr1, Cbl, Fzd4, Btla, Otud7b, Nedd1, Myo7a, Dio2, Igfbp7, Gpd1, C5ORF51, Jcad, Kansl1l, Kifc2, Ankib1, Asic1, Capn6, Clock, Pank1, Bicral, Zkscan2,
Rps6ka5, Erc2, Abca5, F9, Adamts5, Rragb, Apbb2, Phf24, Arb2a, Bzw1, Ipo8, Dclre1b, Lztfl1, Cep170, Rnmt, Gprin3, Ccser1, Igdcc3, Megf9, Aff2, Fam163a, Nras, Glyctk, Ccdc71l, Fam13a,
Plxna4, Abi1, Nhlh2, Ifitm5, Zbtb1, Txnrd3, GAB4, Gas7, Ccser2, Dip2b, Lyrm2, Setdb2, Pdxk, Arl8b, Papola, Cnnm3, Tnfrsf19, Mtcl3, Cacna1c, Tnrc6a, Sdhaf3, D630045J12Rik, Fxyd6, Spag7, Eno4,
Tmem170b, Szrd1, Gpcpd1, Bag3, Tmtc3, Lta, Gem, Zbtb38, Tsc1, Sbk1, Svip, Pus1, Osbpl8, Fam20a, Zfp322a, Nbeal1, Fam149b, Tesk2, Lrrc20, Azi2, Erlec1, Cbfa2t2, Ube2j1, Hic2, Ptprb,
Klhl9, Slc5a8, Samd5, Zfp553, Tnik, Lyrm1, Ints2, Ticam2, Sgtb, Slc4a4, Ddx6, Hycc2, Sec22a, Tedc2, Sort1, Cbln2, Sf3b3, Dnajc3, Nedd9, Tfpi2, Angel1, Zbtb4, Ptger2, Sema3e, Unc45b,
ZNF446, Ltn1, Hdhd2, CYP2B6, Rap2c, C2ORF68, Zbtb9, Prtg, Ankrd50, Phf6, Yes1, Tmem229b, Lrrc8b, Fstl4, Trim58, Cd69, Nfyb, Ndfip2, Cbarp, Arid4a, C1galt1, Pde4d, Rest, Limd2, KIAA0930,
Obsl1, Cfap97, Gpm6b, Adnp, Yaf2, Srsf10, Gpr155, Hpse2, Pfkfb2, Sema4f, Cntnap2, Ola1, Spin4, Lepr, KRTAP13-2, Mkln1, Ube2k, Trpa1, Ppm1e, Mpig6b, Chmp1b, Amer1, Mdm4, Hoxa9, Tspan2,
Wdr17, Shisa2, Btbd3, Golga7, Tpx2, Mmd, Atxn2l, Glis2, Snf8, Tspyl1, Cab39l, Dnmt3a, Gpr37l1, U2surp, Abcd2, Cops8, Usp38, Agtpbp1, Arl2bp, Stxbp5l, Slc25a19, Gnpda1, Atf7, Slc16a9, Dsc2,
Kpna4, Gid4, ZNF621, Gpr82, Susd5, Dtna, Pclo, Hmga2, H1f0, Sp4, Xcl1, Rps6kb1, Rasgrf1, Micu3, Samd8, Snx21, Galnt16, Lgals8, Gca, Tspan12, Mindy1, Pakap, Lrrtm2, Angpt2, Srgap2,
Slc17a9, Ifrd2, Mlf1, Pi15, Cep85l, Kcng3, Arl10, Peak1, Tmem108, Asb14, Maml2, Ak2, Ano2, Atxn1l, Epb41l4b, Gpatch8, Zbtb41, Usp43, Arnt2, C11ORF57, Pip4p2, Prps2, Dennd3, Pura, Odam,
Taok1, Rab6b, Slc6a15, Clec4e, Galnt1, Atp8b2, Socs6, Pcdhb4, Mib1, Rab3b, Ppfia2, Lin9, Bcl2, Grk3, Ly6e, Cyp2r1, Ogn, Tmem185a, Mfap3l, POM121C, Ap4e1, Pnpla6, Hecw1, Arhgap19, Eps15,
Zdhhc20, Kpna1, Plaa, Agpat5, Vma21, Ctnnd1, Igf1, Mroh9, Pask, Mast4, Shox2, Egln3, Cisd2, Atg2b, Cmtm3, Srsf6, C14ORF28, Tia1, Arglu1, Cpsf6, Sec63, Ube2g1, Inpp5k, Crebzf, DAZ3,
Sorbs1, Epg5, C16ORF45, Rab11fip1, Ep400, Lrrk1, Sbf2, Zpld1, Rsph4a, Ppl, Papolg, Apba1, Slc24a2, Lrif1, Lats1, Hnrnpul1, Ptprd, Opcml, Ccp110, Cript, Golga1, Mocs1, Tnfaip1, Cavin2, Prlr,
Ppp3r1, Trib2, Ell2, Zfp746, Rufy3, Nap1l3, Exd2, Pou2f1, Sirt2, Mamld1, Pdx1, Cbr4, Gabra1, Palmd, Marchf7, GZMH, Gng4, Rab2a, Tspan3, Kctd12, Nudt4, Arf3, Rhoh, Btc, Cldn15,
Socs5, Atp2b1, Rspo4, Cyp51, Nolc1, Ube3a, Rnf185, Id4, Eva1a, Pknox2, Rps6ka6, Plagl1, Vapb, N4bp2, C16ORF87, Nsd1, Igfbp5, Lpgat1, Adprh, Tnks, Rnf139, Sys1, Scn7a, Atp8b1, Itch,
Pirt, Chd7, Ptpn14, Mms22l, Ldha, Zfp513, A1cf, Cpsf3, Tmem125, Prkrip1, Acadl, DAZ4, Sycp3, Crppa, Elavl1, Gdap2, Pgbd5, Mre11a, Slc20a2, Ptges3, Eri1, Cbll1, Srd5a2, Atp8a1, Cd44,
Zc3h12c, Sox10, Sec62, Stk17b, Npat, Sftpa1, Abtb3, Pcp4l1, Gcsam, Mr1, Nhlrc2, Klf6, Fermt2, Thbs3, C20ORF85, Paip2b, Heatr1, Fgfr1op2, Snrnp40, Hectd4, Hspb6, Ino80d, Lsm14b, Rfwd3, ZNF135,
Megf11, Metap2, Ubox5, Il17a, Elmod2, Hipk2, Plekha1, Mcts1, Dock3, Cd72, Zkscan7, Nebl, Tbc1d5, Atp13a3, Cog7, Asap1, Tns4, Tomm70a, Ids, Prss54, Il1rap, Thumpd2, Tc2n, Srsf2, Tmem263,
Ggact, Med13, E2f5, Ccdc93, Gpr39, Tfr2, Trhde, Hpgd, Vangl1, Hnrnpa0, Bbox1, Fam13c, KIAA1211, Rps6ka3, Cdca4, Caln1, Fnip1, Slc22a15, Vsig10, Mysm1, Zfp37, Ssx2ip, Gas2l1, Rhot1, Irf6,
KIAA0408, Dkk2, Ghsr, Frmd3, Gipc2, Rgs1, Gpr174, Naa30, Col19a1, Mxd4, Wdr33, Esam, C8ORF34, Phf20l1, Pgap1, Lrrtm3, Scube3, Nipa2, Gad2, DAZ1, Katnal1, Ldlrad3, Dixdc1, Baz2b, C1qtnf7,
Mbtps1, Slc35d3, Cwc15, Grm6, Slc5a3, Ptpn7, Slc35b4, Atf1, Tada1, Cpeb3, Tial1, Dll3, Pter, Mcl1, Bmpr1b, Ccn1, Prkca, Spata13, Fam20c, Cd300lg, Tmem71, Ptma, Cd3g, Pcolce2, Mob4,
Qser1, Scml2, Cntf, Wnt11, Dgke, Pcdhb6, Hltf, Rfxap, Slc30a8, C9ORF47, Sgk3, Syt2, Arhgef17, Rgs13, Ogt, Rsl1d1, Dtwd2, Cnot6l, Uqcrb, Gnai2, Glb1l3, Pax6, Dzip1, Mecp2, Prune1,
ZNF470, Mbnl3, Edem3, Hsp90aa1, Sspn, C8ORF44, Arf6, Lamp2, Nfasc, Cnot4, Il2rb, Zfp526, Ube2a, Cntn1, TLX1NB, Itgav, Zic3, Nufip2, Ugdh, Ctcf, Kitl
